# ZNF707

Organism: Homo sapiens
Source: miEAA, miRTarBase mature

microRNAs (13):
- hsa-miR-619-5p
- hsa-miR-6727-3p
- hsa-miR-1976
- hsa-miR-3167
- hsa-miR-6747-3p
- hsa-miR-3937
- hsa-miR-4740-3p
- hsa-miR-5089-5p
- hsa-miR-876-5p
- hsa-miR-4722-3p
- hsa-miR-6778-3p
- hsa-miR-205-3p
- hsa-miR-6506-5p
